Organism: Homo sapiens
Source: Enrichr library BioPlex 2017
Set type: proteins that physically interact with the named protein or belong to its complex
Resource: http://bioplex.hms.harvard.edu/

Genes (13):
- PDLIM7 (PDZ and LIM domain 7)
- HSPB6 (heat shock protein family B (small) member 6)
- SPINT2 (serine peptidase inhibitor, Kunitz type 2)
- SLC27A3 (solute carrier family 27 member 3)
- KLHL34 (kelch like family member 34)
- CRYAB (crystallin alpha B)
- KCND2 (potassium voltage-gated channel subfamily D member 2)
- METTL21A (methyltransferase 21A, HSPA lysine)
- P4HA2 (prolyl 4-hydroxylase subunit alpha 2)
- ENTREP3 (endosomal transmembrane epsin interactor 3)
- HSPB8 (heat shock protein family B (small) member 8)
- RPTOR (regulatory associated protein of MTOR complex 1)
- PNPLA5 (patatin like domain 5, triacylglycerol lipase)

Gene set: BAG3
